double-strand break repair involved in meiotic recombination
Candida dubliniensis CD36, Gene Ontology annotations

The repair of double-strand breaks in DNA via homologous and nonhomologous mechanisms to reform a continuous DNA helix that contributes to reciprocal meiotic recombination.

Identifier: GO:1990918
Parent terms: is a double-strand break repair; is a meiotic cell cycle process; part of reciprocal meiotic recombination
Aspect: biological process
Evidence codes: IEA electronic annotation

Genes annotated directly (2):
- MRE11 (MRX complex nuclease subunit): acts upstream of or within, IEA
- RAD51 (recombinase): acts upstream of or within, IEA
